Gene set: Base excision repair
Species: Drosophila melanogaster
Database: FlyEnrichr library KEGG 2019
Set type: genes taking part in a curated pathway

Genes (20):
- Ogg1 (8-oxoguanine DNA glycosylase)
- DNAlig1 (DNA ligase 1)
- Nthl1 (Nth-like DNA glycosylase 1)
- Smug (Single-strand-selective monofunctional uracil-DNA glycosylase)
- PolE1 (DNA polymerase epsilon subunit 1)
- PCNA (Proliferating cell nuclear antigen)
- Tdg (Thymine DNA glycosylase)
- Fen1 (Flap endonuclease 1)
- Rrp1 (Recombination repair protein 1)
- PolE2 (DNA polymerase epsilon subunit 2)
- PolD3 (DNA polymerase delta subunit 3)
- Parp1 (Poly-(ADP-ribose) polymerase 1)
- PolD2 (DNA polymerase delta subunit 2)
- PolE4 (DNA polymerase epsilon subunit 4)
- Chrac-14 (Chromatin accessibility complex 14kD protein)
- XRCC1 (XRCC1)
- PCNA2 (Proliferating cell nuclear antigen 2)
- PolD1 (DNA polymerase delta subunit 1)
- DNAlig3 (DNA ligase 3)
- Dsp1 (Dorsal switch protein 1)
